Organism: Schizosaccharomyces pombe
Source: Gene Ontology annotations
Aspect: molecular function
Evidence codes: IBA biological aspect of ancestor; IEA electronic annotation

Genes annotated directly (3):
- cao2 (Cu(2+) amine oxidase-like protein Cao2): enables, IEA
- oar2 (3-oxoacyl-): enables, IBA
- cao1 (Cu(2+) amine oxidase Cao1): enables, IEA

Further genes annotated to more specific terms (2):
- coq10 (ubiquinone-binding protein Coq10)
- tim18 (TIM22 inner membrane protein import complex and succinate dehydrogenase (SDH) anchor subunit Tim18)

GO term: quinone binding
Binding to a quinone, any member of a class of diketones derivable from aromatic compounds by conversion of two CH groups into CO groups with any necessary rearrangement of double bonds.
Identifier: GO:0048038
Parent terms: is a small molecule binding
Child terms with annotated genes: ubiquinone binding (2)
